Organism: Danio rerio
Source: Gene Ontology annotations
Aspect: biological process
Evidence codes: IMP mutant phenotype

Genes annotated directly (4):
- asb11 (ankyrin repeat and SOCS box containing 11): acts upstream of or within, IMP PMID:22512762
- atg5 (ATG5 autophagy related 5 homolog (S. cerevisiae)): acts upstream of or within, IMP PMID:27467399
- becn1 (beclin 1, autophagy related): acts upstream of or within, IMP PMID:27467399
- slc39a11 (solute carrier family 39, member 11): acts upstream of or within, IMP PMID:39114488

GO term: regulation of skeletal muscle tissue regeneration
Any process that modulates the frequency, rate or extent of skeletal muscle.
Identifier: GO:0043416
Parent terms: is a regulation of response to external stimulus; is a regulation of developmental growth; is a regulation of multicellular organismal development
Regulates: regulates skeletal muscle tissue regeneration
